# intracellular distribution of mitochondria

Organism: Candida dubliniensis CD36
Source: Gene Ontology annotations
Aspect: biological process
Evidence codes: IEA electronic annotation

Any process that establishes the spatial arrangement of mitochondria within the cell.

Genes annotated directly (1):
- TUB2 (beta-1 tubulin): acts upstream of or within, IEA

Identifier: GO:0048312
Synonyms: mitochondria positioning within cell; mitochondrion positioning within cell
Parent terms: is a mitochondrion distribution
